Falco peregrinus: curated Gene Ontology annotations
Source: UniProt-GOA
Evidence codes: ISS sequence or structural similarity

positive regulation of DNA-templated transcription (biological process, GO:0045893)
- AhR (Aryl hydrocarbon receptor): involved in, ISS

response to xenobiotic stimulus (biological process, GO:0009410)
- Arnt (Aryl hydrocarbon receptor nuclear translocator): involved in, ISS
- AhR: involved in, ISS

aryl hydrocarbon receptor binding (molecular function, GO:0017162)
- Arnt: enables, ISS

core promoter sequence-specific DNA binding (molecular function, GO:0001046)
- Arnt: enables, ISS

nuclear receptor activity (molecular function, GO:0004879)
- AhR: enables, ISS

protein heterodimerization activity (molecular function, GO:0046982)
- Arnt: enables, ISS

aryl hydrocarbon receptor complex (cellular component, GO:0034751)
- Arnt: part of, ISS

cytoplasm (cellular component, GO:0005737)
- AhR: located in, ISS

mitochondrial inner membrane (cellular component, GO:0005743)
- MT-CYB (Cytochrome b): located in, ISS

nucleus (cellular component, GO:0005634)
- AhR: located in, ISS

transcription regulator complex (cellular component, GO:0005667)
- Arnt: part of, ISS
